# normal pressure hydrocephalus 1

Organism: Xenopus tropicalis
Source: Alliance of Genome Resources disease annotations
Evidence codes: IEA electronic annotation

A normal pressure hydrocephalus that has material basis in heterozygous mutation in the CFAP43 gene on chromosome 10q25.

Associated genes (1):
- cfap43 (cilia and flagella associated protein 43): implicated via orthology, IEA based on CFAP43 (Hsa)

Identifier: DOID:0070687
Synonyms: HYDNP1
Parent terms: is a autosomal dominant disease; is a normal pressure hydrocephalus
